isolated sulfite oxidase deficiency
Xenopus laevis, Alliance of Genome Resources disease annotations

An inherited metabolic disorder characterized by increased sulfite in the urine with markedly decreased inorganic sulfate excretion and resulting in variable phenotypes ranging from severe early onset disease to late-onset, milder disease that has material basis in homozygous or compound heterozygous mutation in SUOX on 12q13.2.

Identifier: DOID:0111270
Synonyms: sulfite oxidase deficiency; sulfocysteinuria; SUOX-RELATED DISORDER
Parent terms: is a autosomal recessive disease; is a amino acid metabolic disorder
Evidence codes: IEA electronic annotation

Associated genes (2):
- suox.L (sulfite oxidase L homeolog): implicated via orthology, IEA based on SUOX (Hsa)
- suox.S (sulfite oxidase S homeolog): implicated via orthology, IEA based on SUOX (Hsa)
